Gene set: urinary system
Species: Homo sapiens
Database: Harmonizome dataset TISSUES Curated Tissue Protein Expression Evidence Scores
Description: The organs and passageways concerned with the production and excretion of urine, including the kidneys, ureters, urinary bladder, and urethra. (BRENDA Tissue and Enzyme Source Ontology, BTO_0003092)
Set type: tissue
Association: protein-tissue associations by integrating evidence from manual literature curation
Measurement: association by literature curation

Genes (1648):
STK32A, GGPS1, ACSM3, BZW2, RPLP2, SAV1, MTARC1, CTRC, STMN1, DPP4, SPTLC1, LRRN4, GCC2, KRTCAP2, E2F4, PDGFRL, AMOTL2, RNF19B, HERPUD2, RBMXL1, TTC19, PSMD13, PCTP, EDN2, TYK2,
CD40, RITA1, PTH1R, PJA1, ERLEC1, ATP5MG, CRHBP, PNISR, PTGER3, ANO10, CLCNKA, SELENOT, KCNK10, PPFIA4, CAPZA2, KAT14, CCDC134, SLC22A11, SLC30A4, MLF1, STK11, DGUOK, STX16, GPX1, MDH2,
ARHGAP5, ZNF639, SNAPC1, WWC2, KNG1, NRP1, NEDD4L, MOB4, RND3, PCDHB14, PLVAP, TUFT1, FRK, PC, SLC28A1, NDRG1, CRYAB, QTMAN, SLC2A2, SPN, C5orf15, CRIPT, CEP57, PARP6, HMOX2,
P2RX5, CDH16, PLAAT4, CYRIA, THRB, MRPS5, PRODH, KLF15, ING3, COBLL1, SLC22A9, SLC10A7, HOXD8, SLC7A9, TRAK1, ZNF335, GBF1, MPV17L, PLXNA4, GUCY1B1, VKORC1L1, SNRPA1, OSBP, TST, FAM114A1,
NUTF2, TMEM216, FTL, ZFAND3, MPHOSPH6, ZNF350, FXYD3, CAT, SLC35F6, NOL7, EFCAB7, CYGB, KIRREL1, B3GNT1, RABL6, ATP2A2, TAB2, DYNC2LI1, RABAC1, RAN, PRG4, APOBEC3G, BOLA2, PCSK7, GALNT10,
SMAD2, THRA, RSL24D1, CYP4A22, SPAG9, CCNI, RANGAP1, CLDN8, NUPR1, SLC39A5, S100A5, COQ3, EGF, SNX10, ARID4B, ASAH1, TNFRSF1A, RLIM, CNDP2, AKR1B1, TRIM6, GGT6, SLC34A1, NECAB1, IL18,
NT5C3A, MLH1, CDCP1, RTL4, RPA3, CRIPTO, ADAR, MROH7, MAPK14, PARD6A, RGS9, SORBS2, CTBP2, ABCC4, GPATCH4, CDC73, ATP1B1, ANAPC13, ZNF213, SLC16A4, PSAP, ESYT1, AKR1A1, TBX3, TMEM52B,
MED21, GRN, ZNG1A, CMKLR1, CNPPD1, MMP26, SKIL, MSH5, HEATR6, PQBP1, YBX3, TRIO, MME, TMX2, ZNF641, UPP2, ICE2, SLC4A7, RDH11, MCCC2, MED15, PFKL, SLC23A2, MALT1, KYAT1,
TRIT1, GDF3, IRX2, ATP6V1A, TMEM174, FN3K, TOR1B, VIPAS39, LSM3, ATP5PF, VEGFC, EFHB, LRP2, PIN4, LITAF, LFNG, ITGB5, TIGD5, MRPL49, KGD4, COL18A1, STX4, NHERF2, MTCH1, DCAF16,
METTL1, SLC4A10, APBB2, C18orf54, KCNK5, PLEKHG3, CRTC2, PRUNE2, IL6R, SLC60A1, VPS72, UFL1, USP34, FBP1, RHEX, UQCRB, RBM41, MRPS30, HPSE, SCAF11, CYP4A11, ADM2, EEF1E1, ACER3, TAB3,
OPA3, MBIP, GYS1, CCM2, MICU1, HDAC8, YIPF2, CLDN15, ZDHHC9, SLC6A18, NEK1, NCK1, PEX5L, MYO15B, RGL3, HIF3A, RBMX, TNFAIP8, ERCC8, MICU2, CA7, SERPINA3, WDFY3, KALRN, C1orf56,
ATP5F1E, CRTAP, PAX2, SLC28A2, ATP2A3, CALM1, MYO1C, DPY19L2P2, EPC2, RHPN2, FYRD1, SLC6A12, CTSH, NDUFC2, PRMT9, TWF2, EPO, TMEM138, NANOG, CENPS, DOCK4, HES1, RBBP6, PDE7A, ATP7A,
NOX5, MTNAP1, ARL17A, NDUFB5, SLC7A8, CHMP4C, GRIK4, AXIN1, FOLR1, CRELD1, LYPD1, CENPL, ZNF345, BOLA2B, PAM, SLC22A5, KRIT1, CFLAR, SLC29A4, POC1B, CD59, AMBP, NPHP4, MRM3, SERPINB7,
C11orf87, DNAJC22, PSMC6, LXN, CD151, HECTD4, UPK1A, RNASE7, TIMP3, PRUNE1, ATP12A, RORC, GLYATL1, TRIP10, SLC17A3, TRIM6-TRIM34, TAF1A, AGXT2, POLR2C, ARF1, RANBP6, RUBCN, MAP2K6, SGSH, TGDS,
ARMCX3, TMSB10, TPMT, ELK1, DIS3L, GDNF, PROM2, IMPA1, ZC3HC1, TRAF3IP2, SLF2, QPRT, RINL, NCOA7, PTPRA, KCNK1, ZNF385D, GLRX3, EMC2, IGSF8, CEP104, SLC17A9, MALL, RABEP1, SLC39A1,
VAMP4, SERPINA1, TLR4, LTAP1, NUDCD2, GNPDA2, SCNN1B, CELA3B, PTGER1, LIPC, AFAP1, HACD3, PANK4, SLC35G1, CLCF1, PGGT1B, IDH1, TTPA, KCNH6, ATG4A, GUCY1A1, FAM151A, STRIP2, SDR42E1, UGT3A1,
NOXA1, TLE2, AZIN1, AVPR2, PARVG, GFAP, BHMT, GPHN, MED7, GCA, NUB1, TSEN34, RNF8, OCIAD2, TOR3A, RPP14, RRP1, ROCK1, CAV2, NF1, VAMP3, PTPMT1, PHF11, RBM25, ZNF326,
RPL23, CRYZ, FABP4, FN3KRP, DNASE1, BAG6, GALC, PCYOX1L, POLD4, LIMS1, SLC4A11, CLDN19, EPHB2, SNRPN, SLC25A1, PRCP, PML, ZHX2, DAPP1, KLRC1, STX5, MT2A, SMARCA1, GSTP1, CACTIN,
CTNNA1, KRR1, KRT23, CCL2, BTD, DKK3, ATRAID, CARD8, ZBTB20, ANP32A, CXCL8, AQP1, CUZD1, TMEM183A, CALCOCO1, NCLN, ARHGAP21, RPL14, DISP1, DNAJC25-GNG10, FCHO2, DYNLRB1, FKBP9, RHCG, WNK4,
PLOD2, NPRL2, HIKESHI, TVP23B, SLCO1C1, ACVR1B, CLNS1A, ZNF581, TNRC6A, ZNF841, GAA, STXBP2, RPL8, ZC3H14, GPR17, ALDH18A1, SEC63, DIDO1, TNFRSF1B, WDR83, CLTRN, SLC39A7, LMF1, EMILIN2, PSMA3,
ABHD12, VMP1, BCAR3, USP5, DDX39B, MMADHC, DUSP6, FAAH2, CTSF, TOR1A, HNRNPA1, DNAJC25, NSL1, HECTD1, PSMB7, GGT1, QPCTL, OSTF1, GLRX, RNF216, WFDC1, ELF3, MED6, FN1, HPS6,
UPK2, TGM2, CSF1, SAR1A, DIP2C, FBXO6, DAO, GLYAT, TMUB1, CWC15, DPCD, SMN2, DCTN5, ADAM15, CASP9, FUT6, ALG13, PM20D1, ZNF219, NUP42, HEG1, GPRC6A, DNAJA2, DNAJB12, ACAT2,
NUGGC, RNLS, NECTIN3, ZC3H11A, SUCLA2, FABP1, SPATA13, TMEM161A, FNDC3B, UMOD, FASTKD4, AVEN, AGPAT2, CDH6, CYP4V2, DEFB1, APC2, PSPC1, GDE1, TSHZ1, FADS1, CUL2, EIF4E2, AASDHPPT, IRF3,
AKR1C2, CATSPERZ, SF3B2, NCAPH, PEX2, PRKCI, PPP6C, CCNO, OXCT1, VTA1, POLN, FGF13, KRT8, ATP1A4, PRDX1, PSMA4, P3H4, C2, LRP6, MRPS6, ETNPPL, FAM171A1, PLAA, DOCK7, SLC30A8,
TSNARE1, DPH2, PSCA, CAPN1, AHCYL1, RDH12, NEMF, DDT, GAS6, SUPT20H, PLSCR1, U2SURP, CORO1A, NOS2, TRIM34, NOX4, OSR2, PTK6, AKAP5, PPP2R5C, ACOT4, AHNAK2, SLC7A11, PFKFB3, PNPLA1,
TPM3, NGRN, RAB42, PGAM5, DNM3, MPST, TAF10, SDCBP, PDPK1, SUCNR1, ACSF2, MAT2A, ADPGK, TMEM63A, NVL, ACP2, UGT2B7, PATJ, FTCD, POLR1F, ATP5F1C, SYNCRIP, TMED3, LMO2, TBC1D31,
SPG11, SLC26A1, COCH, MRAP2, RNF135, COTL1, PAXBP1, PDCD10, B3GALNT1, RGS3, CDK5RAP2, DPEP1, SPTSSA, SLC20A1, HAVCR1, RPP30, SCGB1A1, GALNT9, CLIC5, RHBDF2, ACMSD, PISD, NDUFA2, MKLN1, BBOX1,
PPP2R5D, GFRA1, DOK5, MESD, DEPDC1, MTTP, TMCC1, CD70, GSTT1, TRAF2, ACOX2, ACSM5, ASPM, PAWR, SRRT, PTGES3, SPHK1, S100A11, DPY30, SLC2A9, MR1, ANKRD13C, ESRRG, PGM2, FSTL5,
ALDH3B1, SARDH, SLC37A4, GALNT11, CALCOCO2, CDAN1, CYRIB, KLHDC7A, SLC7A13, FER1L6, POLR2L, CARNS1, CASR, HSD17B11, SEC14L2, ZNF343, NPL, FXYD4, LIMS3, SULT1A4, ASPG, UFC1, RSRC1, AIF1L, RAP1A,
TFF1, SLC12A3, NFKBIA, KDF1, COL4A3, CPT1C, SLC22A6, HNF4A, STC1, RILP, HHLA2, IGLV3-21, TINAG, PLAU, ABI3, ELF5, LZIC, VKORC1, CCNQ, HGD, PGAP2, SPTLC3, MOCS1, UBE2W, KIF22,
CAP1, SLC22A15, NMNAT3, MAIP1, SENP8, ARHGEF40, C1GALT1, WRAP53, DDAH1, SLC7A7, DSC3, SLC33A1, SPR, P2RX4, GIN1, ALDH4A1, PLA2G15, ATP13A1, NAP1L2, SPP1, RBBP7, STK40, TCIM, RGS2, SLC7A1,
CA9, NEU1, GLIPR1, UPK3A, VNN2, DOCK6, CLPTM1, NPR1, SHISA4, BRMS1, ERH, TRMT10C, NDUFV1, TNNI1, PSMA7, SLC34A3, NPHS2, USH1C, YTHDF2, CLIC4, FAF1, SH3YL1, ANKRA2, AUNIP, SMN1,
SLC22A8, MORF4, CTC1, TMEM39A, ELOVL1, NONO, PLLP, SESTD1, DEPDC4, SACK1D, ANAPC15, PDLIM7, GC, SCRN3, ENO1, CDKN2C, TFB1M, PKN1, SLC38A5, CDKN1B, DYRK4, NRG1, BCL2L15, TRPV4, ASPA,
NOB1, THYN1, TRIB1, SLC39A11, DFFA, COMMD1, SLC6A19, LPCAT2, GLIS2, EIF1B, GRHL3, RFK, NR3C1, TMEM175, NFE2L3, KLHDC2, ARF4, SLC29A3, PGRMC2, F8, KNSTRN, NUP62, NOL3, RAB5B, EPS8L2,
GATM, TMEM106A, ATP6V1B2, GAL3ST1, ARHGAP10, PYROXD1, AIFM1, MMP7, CLCN5, KCNV1, IRX2-DT, ATP6V1B1, CLEC7A, SECTM1, OLA1, AP2S1, CTSV, UBE3A, UBR4, GIGYF2, CCT8, PLA2R1, DNAJA3, PACS1, ZNF410,
COL6A1, CCT3, LMNA, GRB10, HAO2, UBE2V2, CGGBP1, ZCCHC17, LGALS9, RUSF1, NR0B2, STAU1, GMNN, CD99, FAHD1, PIP5K1B, CEP57L1, EIF4G2, NME7, HINT2, UBE2M, TOMM34, TGS1, STEAP3, TIMM17A,
LRRC8E, XPNPEP2, AGTR2, NSA2, NAPSA, FPGT, POP5, EZR, ACTB, CLDN10, PHACTR2, CTHRC1, MLPH, RPL36, CALM2, SLC13A1, ERG28, PARK7, SLC5A10, TEF, SIGMAR1, SNX21, LDHA, SLC47A2, SULT1C2,
VEGFA, CBX5, TRIP6, BNIP3L, GPRASP2, RPA2, STMN2, ABHD14B, SRXN1, PRPF31, WAC, EFHC1, UBL5, TRAM1, SULT1A3, KCNQ1, GOLM2, PAAF1, NFATC3, TMEM14B, FBLN5, EARS2, SCTR, SNU13, GYPA,
EVC2, ITCH, UNC93B1, GTF3C5, PLAAT3, ARHGEF10L, GTPBP4, PMEPA1, MARK3, TMEM207, PLEKHO1, MIR1273D, KRT33B, ASB3, ALDH7A1, NAT14, KCNJ16, MIOX, DMTN, RPL28, CFH, NEK6, TP53, SLC4A9, KCNJ1,
ABLIM1, HNF4G, AQP6, HADHB, ZNF236, TMEM38B, SLC6A13, RBP5, HKDC1, KLHL22, FARS2, VPS16, NUDC, TBC1D16, GALNT6, EPHX2, FPR1, MBD5, TRPC4, BSND, SLC27A2, HAMP, GMFB, EMSY, SLC5A2,
ZMYM5, KIF2C, ST13, LOXL2, ZMIZ2, INSC, SERHL2, ZNF394, ZNF396, MCCD1, FXR2, SP100, RRN3, CHMP5, MGST3, ACTR6, NDUFA12, CPSF6, LMF2, FEM1A, CDK5RAP3, BBS1, SLC4A4, GHRL, UQCRFS1,
GK5, UBD, CLCNKB, UTP11, LBH, STC2, CTH, RNF34, S100A16, ZSCAN26, MUTYH, STIM2, PRMT6, CCDC14, IL10RB, EYA1, ZNF215, KCNJ15, SLC35A5, SERF2, USP21, NAA60, RNPS1, RPL27A, COL4A6,
ARMH4, DNAH6, BLCAP, IYD, APLN, RAB6A, GRINA, STAT3, SET, SLCO4A1, RPS16, ACTR1A, MECOM, TNFRSF9, SELENOF, EPHB1, ZC3HAV1, PAFAH1B1, DDX51, VIL1, MID2, RNF24, PPM1B, ZYX, UGT1A9,
SSX4, MRPL48, TXNDC15, SUMO3, RARRES2, BCL7A, PTMS, CD320, HOGA1, SLC66A2, NTM, KLHL12, RGS9BP, OPRD1, AARS1, KCNS3, KL, BMPR2, APRG1, PGA4, TCEA1, CERS2, NUDT16, TINAGL1, RNASE2,
MEAK7, SLC15A2, HHIPL2, RWDD3, PIP4P2, ZNF438, PPP2CB, ABCB8, RORA, NEURL4, NRF1, P2RX1, COX6B1, IRF5, PPT2, AKIP1, SDC1, GRK4, CGNL1, STARD3NL, PTPRO, TAFA1, TPD52L2, ADM, MS4A12,
KCNE4, ARHGAP8, PTGR1, AQP2, ECI2, FGL1, ZNF354C, SLC9A3, POU5F1, CETN2, SNX9, DHRS12, P2RY2, DHX32, GLI4, MRM1, KCNJ10, RPS24, ZNF148, ARSD, RILPL2, USB1, WDR81, GRWD1, CYP4F2,
FSTL1, PSPH, KDELR3, SRD5A1, IGBP1, COL4A5, CA12, NLRP2, PAQR5, GINS4, OPCML, PKHD1, HSP90AA1, SVIL, GFPT2, ALDH8A1, PPP1CA, ZNF608, ARPP21, F2, CABIN1, POU5F1B, SSX4B, CRCP, PRKCG,
QSOX1, MAPRE3, ABHD12B, DPYS, CLN6, ZNF493, SCNN1A, SC5D, TBC1D7, PODN, YIPF6, CHURC1, IRS4, NIBAN1, SCN3A, RNF13, GPATCH1, POLR2J, SCYL3, NCAM1, AGTRAP, GJB3, PLEKHM2, KCNIP2, DNAJB6,
ETV1, LIN7B, BIRC7, MMP21, NR2F6, RALGAPA2, DPM1, BHMT2, PHACTR3, GMPPA, TSC22D1, ARG2, RNF186, CSRNP1, MTMR14, PCSK5, PEAK1, RNASE1, PNPT1, IL13RA2, UPK1B, TMEM9, SYMPK, NIPBL, LYG1,
PLG, ATP6V0A4, HSD11B2, AQP3, KLHL3, CMTM4, PSMB5, SLC60A2, PCSK6, MOGAT1, HUS1, MDK, CLIC3, ATP6V0B, SLC26A6, COL4A4, AKR1C3, GSS, HSD17B7, SLC9A1, EGFLAM, HTRA2, FBXO9, TMEM154, KRABD5,
LDHB, GPR137B, GPAT3, GM2A, SLC22A16, PAX8, SLC38A7, SLC17A1, CALB1, LYZ, ALB, GHITM, ZNF365, ST7, CYP27B1, ELAPOR2, UQCR10, ATP5MF, GPX3, TKFC, LMBR1L, ZCCHC4, BICDL1, WDR77, FAS,
TXNDC12, NDUFS5, PLCD4, ZHX1, ARL1, GRTP1, ARL4C, SLC23A1, ATP6AP1, GNL2, USF1, ELMO1, VAV2, ATP6AP2, TXNDC9, CALCR, VTI1B, TMEM53, MYDGF, NCOA1, SZT2, DHH, OGDHL, BBS4, TMEM14A,
APOO, ICAM1, AAAS, SNX11, SURF1, FDFT1, GRHPR, DMRTA1, APAF1, TSPAN13, NPR3, EHHADH, STIP1, CDK7, KIAA0319L, GNAI2, GNS, NOAZFP, COLEC11, ACSM2A, OXA1L, LLPH, SH3GLB1, DEPDC7, SOX13,
DIAPH3, SLC43A3, BLTP2, SHISA5, TMEM51, NR3C2, PARP3, CDCA8, ANK3, CALM3, ESRRA, CTSD, ZRSR2, RAPGEF3, ARHGEF28, CSTF2, HPS3, GAS2, STAU2, HES4, PLA2G1B, PSMC3, CHMP6, LARGE2, WSCD2,
DPY19L2, MBOAT7, FGF9, SLC24A5, RNF7, CTNS, PAIP1, GGCT, PKD1L2, CYP2C8, SMAD1, INSRR, CXCL5, SYCP2, SMARCAD1, B2M, HNMT, C1orf115, CNOT8, HARS2, HEPACAM2, TBCD, MYO3B, CCNH, SLC66A1,
CC2D1A, WARS2, RPS17, FLRT3, CHIA, RXRA, UGT1A10, TRIM46, NAALADL2, AGMAT, PMP22, ARL17B, OAT, ATG7, VHL, PCCA, MAN1A1, IFRD2, TGFBI, DDX54, VPS4A, HDGFL2, SLCO3A1, JMJD8, NFYB,
GTF2F2, TSPAN15, CNN3, TMEM11, SLC17A4, SCAND2P, WASHC2C, TP53BP2, DLAT, AURKA, MITF, MGAT1, DRC8, CYP27A1, ZFAND6, AMY2B, CRP, ATAD3C, SYNE1, RMND1, RBM5, SLC6A8, XYLB, HOXD4, PGM1,
BPTF, CTXN3, GPR87, SNX24, CENPW, LIPT1, DMRT2, ETV6, VEPH1, DNPH1, RPL27, MTFR2, PEPD, PDZK1IP1, RAB6C, UNC13B, TOM1L1, SLC25A36, DBT, TLE1, HAUS4, CCDC90B, FBXO11, DHRS7B, PIM1,
SNAP47, POPDC2, MUC20, IGFBP7, TRMT2A, TNS2, GFER, FANCG, GBA2, SLC1A5, MCCC1, ATP6V0D2, C1orf198, ALKBH6, RBPJ, EGFL7, AP2M1, KCNK3, TRPV6, SLC3A1, FAXC, NPDC1, ZNF566, PCK1, EPM2A,
SLC22A13, KATNAL1, HSH2D, PRMT2, UCKL1, SYNPO, IGFBP3, XRN1, SPECC1L, PAQR3, ELMOD1, AGRN, NDUFS4, DYNC1I2, UFM1, ADRA2C, ANTXR1, PUS7, ASS1, PPFIA2, SLC23A3, NME5, SLC7A10, TGFA, TMEM87A,
CD55, TNFRSF11B, ZNF7, KLK1, ARSF, ILDR1, NOL9, RNASEL, STK11IP, TRPM6, SMS, TM4SF18, ATP5ME, PDZK1, CDCA7, OTUD5, PRICKLE3, BNIP1, TNS3, SLC22A3, MRPS11, LEO1, SERTAD4, CASK, MLC1,
LYPD3, BCR, DIO1, MPPED2, TIMM8A, PPIL2, SIRPA, GPR146, PARD3, UBAP1, CLK4, IGSF11, BRAP, DDTL, COPZ1, SLC35H1, NPR2, MAGEF1, RIBC2, SNX8, NDUFS1, FHIP1B, MASP2, CERKL, PCCB,
NR2F2, SLC13A2, TKT, ITSN1, TMEM163, SLC36A2, CLDN1, TUBGCP6, HYI, AMACR, RBCK1, OCRL, SLC22A7, OSTC, HCAR1, SF1, PGA3, ARSL, LYSMD3, C2orf15, CLEC2B, F2RL1, PMPCA, CHDH, SMOX,
SLC22A12, FRYL, IDI1, TUFM, KISS1R, DHTKD1, ASB2, CLEC4E, SCNN1G, PIGP, GPX2, XXYLT1, KLHL14, TGFB1, SNAPC5, DDIT4, WNT5A, FLII, GAPDH, TSPAN2, TFDP2, CELSR1, NAGK, PARP10, METRN,
NRAS, KIFC1, RPL36AL, EHBP1, DAPK3, NDUFV3, RTN3, YIPF5, AGA, ZFHX4, GATB, FUT5, REXO2, FRMD3, TREH, HYAL2, KANK4, FKBP14, ARAF, TRIM45, XRCC6, SLC22A2, UBASH3B, LYSMD4, ENPEP,
ZMYND10, AACS, CA2, PKM, SLC14A2, NDUFA8, GUCY1B2, NEDD9, PORCN, NECAP1, PDAP1, SLC2A6, TFEB, LRG1, INVS, RTTN, DUT, SH3BGRL, ZNF618, FXYD2, FOXI1, SLC13A3, SLC35B3
